Organism: Homo sapiens
Source: Probes & Drugs

Targets (4):
- GRIA3 (glutamate ionotropic receptor AMPA type subunit 3): potentiator
- GSK3B (glycogen synthase kinase 3 beta): inhibitor
- IMPA1 (inositol monophosphatase 1): inhibitor
- IMPA2 (inositol monophosphatase 2): inhibitor

Compound: Lithium cation
